Gene set: 15834136-Table5
Species: Homo sapiens
Database: Harmonizome dataset GeneSigDB Published Gene Signatures
Study: PMID:15834136
Link: http://genesigdb.org/genesigdb/signaturedetail.jsp?signatureId=15834136-Table5
Set type: PubMedID
Association: gene-PubMedID associations by PubMedID of publication reporting gene signature
Measurement: association by data aggregation

Genes (14):
- FST (follistatin)
- SFRP2 (secreted frizzled related protein 2)
- PTGER4 (prostaglandin E receptor 4)
- EMB (embigin)
- MFAP2 (microfibril associated protein 2)
- MATN4 (matrilin 4)
- LPL (lipoprotein lipase)
- GSTT1 (glutathione S-transferase theta 1)
- SFRP1 (secreted frizzled related protein 1)
- IGF1 (insulin like growth factor 1)
- DIO2 (iodothyronine deiodinase 2)
- APOD (apolipoprotein D)
- CSF2RA (colony stimulating factor 2 receptor subunit alpha)
- GAS6 (growth arrest specific 6)
